Myoclonic Epilepsies, Progressive
Homo sapiens, DisGeNET, all sources

UMLS: C0751778
Class: Disease or Syndrome

Score 0.3 or more (18):
EPM2A GOSR2 SCARB2 NHLRC1 KCNC1 SERPINI1 CLN6 LMNB2 CHD2 ATN1 NEU1 PRNP TSC1 CERS1 AFG3L2 SACS PRDM8 TBC1D24

Score 0.1 to 0.3 (1):
CSTB

Score below 0.1, mostly text-mined (29):
KCTD7, ASAH1, CACNA1A, PRICKLE1, ARSA, COL6A2, CST3, EMP1, GPR37, GSTT1, LMNA, LY6E, NMBR, PRKN, PWP2, ATXN2, SCN1A, SMN1, SMN2, SNAP25, TFF1, U2AF1, GPR37L1, BSCL2, PDE7B,
LSM2, CARS2, MUL1, CBLL2
